cytoskeleton-dependent intracellular transport
Canis lupus familiaris, Gene Ontology annotations

The directed movement of substances along cytoskeletal fibers such as microfilaments or microtubules within a cell.

Identifier: GO:0030705
Parent terms: is a intracellular transport
Child terms with annotated genes: transport along microtubule (113); actin filament-based transport (1); vesicle cytoskeletal trafficking (32)
Aspect: biological process
Evidence codes: IBA biological aspect of ancestor; IEA electronic annotation

Genes annotated directly (1):
- MAP6 (microtubule associated protein 6): involved in, IBA; IEA

Genes annotated directly: involved in, IBA (17):
KIF9, KIF23, KIF18A, KIF20B, KIF12, KIF14, KIF13B, KIF7, KIF22, KIF6, KIF2B, KIF3C, KIF19, KIF20A, KIF2C, KIF21A, KIF18B

Genes annotated directly: involved in, IEA (4):
CCDC88B MAP6D1 MYO10 PRICKLE1

Genes annotated directly: involved in, IEA; IBA (5):
CCDC88A, CCDC88C, HOOK1, HOOK2, HOOK3

Further genes annotated to more specific terms (116):
- A0A8I3NQY1
- A0A8I3NTK6
- A0A8I3P4P5
- A0A8I3Q617
- A0A8I3S0P8
- ACTR10 (actin related protein 10)
- ACTR1A (actin related protein 1A)
- ACTR1B (actin related protein 1B)
- AP3B1 (adaptor related protein complex 3 subunit beta 1)
- AP3B2 (adaptor related protein complex 3 subunit beta 2)
- AP3D1 (adaptor related protein complex 3 subunit delta 1)
- AP3M1 (adaptor related protein complex 3 subunit mu 1)
- AP3M2 (adaptor related protein complex 3 subunit mu 2)
- AP3S1 (adaptor related protein complex 3 subunit sigma 1)
- AP3S2 (adaptor related protein complex 3 subunit sigma 2)
- ARHGAP21 (Rho GTPase activating protein 21)
- ARL8A (ARF like GTPase 8A)
- ARL8B (ADP ribosylation factor like GTPase 8B)
- ARMC10 (armadillo repeat containing 10)
- ARMCX1 (armadillo repeat containing X-linked 1)
- ARMCX2 (armadillo repeat containing X-linked 2)
- ARMCX3 (armadillo repeat containing X-linked 3)
- ARMCX6 (armadillo repeat containing X-linked 6)
- ATG5 (autophagy related 5)
- BICD1 (BICD cargo adaptor 1)
- BICDL1 (BICD family like cargo adaptor 1)
- BICDL2 (BICD family like cargo adaptor 2)
- BLOC1S1 (biogenesis of lysosomal organelles complex 1 subunit 1)
- BLOC1S2 (biogenesis of lysosomal organelles complex 1 subunit 2)
- BLOC1S3 (biogenesis of lysosomal organelles complex 1 subunit 3)
- BLOC1S4 (biogenesis of lysosomal organelles complex 1 subunit 4)
- BORCS5 (BLOC-1 related complex subunit 5)
- CAMSAP3 (calmodulin regulated spectrin associated protein family member 3)
- CCDC186 (coiled-coil domain containing 186)
- CEP131 (centrosomal protein 131)
- CILK1 (ciliogenesis associated kinase 1)
- CLIP3 (CAP-Gly domain containing linker protein 3)
- CLN3 (CLN3 lysosomal/endosomal transmembrane protein, battenin)
- COPG1 (COPI coat complex subunit gamma 1)
- COPG2 (COPI coat complex subunit gamma 2)
- DTNBP1 (dystrobrevin binding protein 1)
- DYNC1H1 (dynein cytoplasmic 1 heavy chain 1)
- DYNC1I1 (dynein cytoplasmic 1 intermediate chain 1)
- DYNC1I2 (dynein cytoplasmic 1 intermediate chain 2)
- DYNC2I1 (dynein 2 intermediate chain 1)
- DYNC2I2 (dynein 2 intermediate chain 2)
- DYNC2LI1 (dynein cytoplasmic 2 light intermediate chain 1)
- DYNLL1 (dynein light chain LC8-type 1)
- DYNLT2B (dynein light chain Tctex-type 2B)
- FYCO1 (FYVE and coiled-coil domain autophagy adaptor 1)
- GRK2 (G protein-coupled receptor kinase 2)
- HAP1 (huntingtin associated protein 1)
- HDAC6 (histone deacetylase 6)
- HIF1A (hypoxia inducible factor 1 subunit alpha)
- HSBP1 (heat shock factor binding protein 1)
- HSPB1 (heat shock protein family B (small) member 1)
- HTT (huntingtin)
- IFT122 (intraflagellar transport 122)
- IFT140 (intraflagellar transport 140)
- IFT172 (intraflagellar transport 172)
- IFT25 (intraflagellar transport 25)
- IFT27 (intraflagellar transport 27)
- IFT43 (intraflagellar transport 43)
- IFT46 (intraflagellar transport 46)
- IFT52 (intraflagellar transport 52)
- IFT54 (intraflagellar transport 54)
- IFT56 (intraflagellar transport 56)
- IFT57 (intraflagellar transport 57)
- IFT74 (intraflagellar transport 74)
- IFT81 (intraflagellar transport 81)
- IFT88 (intraflagellar transport 88)
- KIF16B (kinesin family member 16B)
- KIF17 (kinesin family member 17)
- KIF1A (kinesin family member 1A)
- KIF1B (kinesin family member 1B)
- KIF3A (kinesin family member 3A)
- KIF3B (kinesin family member 3B)
- KIF5B (kinesin family member 5B)
- KIFAP3 (kinesin associated protein 3)
- KIFBP (kinesin family binding protein)
- LCA5 (lebercilin LCA5)
- LCA5L (lebercilin LCA5 like)
- LOC102153289 (kinesin-like protein KIF28P)
- LOC119869086 (tetratricopeptide repeat protein 21B-like)
- MAK (male germ cell associated kinase)
- MGARP (mitochondria localized glutamic acid rich protein)
- MREG (melanoregulin)
- NDE1 (nudE neurodevelopment protein 1)
- NDEL1 (nudE neurodevelopment protein 1 like 1)
- NEFL (neurofilament light chain)
- PCM1 (pericentriolar material 1)
- PEX14 (peroxisomal biogenesis factor 14)
- PPFIA2 (PTPRF interacting protein alpha 2)
- PURA (purine rich element binding protein A)
- RAB17 (RAB17, member RAS oncogene family)
- RAB1A (RAB1A, member RAS oncogene family)
- RPGR (retinitis pigmentosa GTPase regulator)
- SPAG17 (sperm associated antigen 17)
- SPG11 (SPG11 vesicle trafficking associated, spatacsin)
- SSX2IP (SSX family member 2 interacting protein)
- STAU1 (staufen double-stranded RNA binding protein 1)
- STAU2 (staufen double-stranded RNA binding protein 2)
- SUN1 (Sad1 and UNC84 domain containing 1)
- SUN2 (Sad1 and UNC84 domain containing 2)
- SYBU (syntabulin)
- TMEM108 (transmembrane protein 108)
- TMEM201 (transmembrane protein 201)
- TMEM230 (transmembrane protein 230)
- TRAK1 (trafficking kinesin protein 1)
- TRAK2 (trafficking kinesin protein 2)
- TRIM46 (tripartite motif containing 46)
- TTC21A (tetratricopeptide repeat domain 21A)
- TTC21B (tetratricopeptide repeat domain 21B)
- TTC30A (tetratricopeptide repeat domain 30A)
- WDR19 (WD repeat domain 19)
- WDR35 (WD repeat domain 35)
